negative regulation of membrane protein ectodomain proteolysis
Caenorhabditis elegans, Gene Ontology annotations

Any process that stops, prevents, or reduces the frequency, rate or extent of membrane protein ectodomain proteolysis.

Identifier: GO:0051045
Synonyms: down regulation of membrane protein ectodomain proteolysis; down-regulation of membrane protein ectodomain proteolysis; downregulation of membrane protein ectodomain proteolysis
Parent terms: is a negative regulation of protein catabolic process; is a negative regulation of proteolysis; is a regulation of membrane protein ectodomain proteolysis
Regulates: negatively regulates membrane protein ectodomain proteolysis
Aspect: biological process
Evidence codes: IBA biological aspect of ancestor

Genes annotated directly (2):
- cri-2 (Putative metalloproteinase inhibitor tag-225): involved in, IBA
- timp-1 (NTR domain-containing protein): involved in, IBA
